Organism: Mus musculus
Source: Alliance of Genome Resources curated wild-type expression
Aspect: anatomical structure

Genes expressed here (2):
- Lbx2 (ladybird homeobox 2): (TS28, RNA in situ) PMID:18304314
- Tspo (translocator protein): (TS28, immunohistochemistry) PMID:24040265

Structure: epithelium of caput of epididymis
Identifier: EMAPA:29761
Parent terms: part of caput epididymis; part of epithelium of epididymis
